connective tissue disease
Saccharomyces cerevisiae S288C, Alliance of Genome Resources disease annotations

A musculoskeletal system disease that affects tissues such as skin, tendons, and cartilage.

Identifier: DOID:65
Synonyms: connective tissue diseases; connective tissue disorder; disorder of connective tissue
Parent terms: is a musculoskeletal system disease; is a Skin and Connective Tissue Diseases
Child terms with annotated genes: arterial tortuosity syndrome (1); autoimmune disease of skin and connective tissue (24); bone disease (316); dermatomyositis (2); cartilage disease (64); rheumatic disease (62); pseudoxanthoma elasticum (5); interstitial lung disease (34); mucinoses (2); cutis laxa (9); Noonan syndrome (9); lipodystrophy (14); bullous skin disease (5); collagen disease (23); Peyronie's disease (1); Connective Tissue Neoplasms (118); systemic lupus erythematosus (28); homocystinuria (9)
Further genes annotated only to more specific terms: 400
Evidence codes: IEA electronic annotation

Associated genes (6):
- LEA1 (U2 snRNP complex subunit LEA1): implicated via orthology, IEA based on SNRPA1 (Hsa)
- MSL1 (U2 snRNP complex subunit MSL1): implicated via orthology, IEA based on SNRPA (Hsa), SNRPB2 (Hsa)
- NMD5 (Nmd5p): implicated via orthology, IEA based on IPO8 (Hsa)
- SMD1 (mRNA splicing protein SMD1): implicated via orthology, IEA based on SNRPD1 (Hsa)
- SXM1 (Sxm1p): implicated via orthology, IEA based on IPO8 (Hsa)
- YHC1 (Yhc1p): implicated via orthology, IEA based on SNRPC (Hsa)
